adult olfactory receptor neuron Or92a
Drosophila melanogaster, FlyBase phenotype annotations (phenotypic class, or the anatomical structure affected)

Adult olfactory receptor neuron (ORN) that expresses Or92a (Benton et al., 2025). Its dendrite transduces signals from antennal basiconic sensillum ab1 and it responds to 2,3-butanedione (Benton et al., 2025). Its axon innervates antennal lobe glomerulus VA2, bilaterally (Benton et al., 2025). It develops from an Nab precursor (Benton et al., 2025). There are approximately 35 of these cells on each side (Benton et al., 2025).

Identifier: FBbt:00067059
Synonyms: adult ORN Or92a; odorant receptor neuron Or92a; ORN (Or92a); ORN ab1B; ORN_VA2
Parent terms: is a antennal olfactory receptor neuron of basiconic sensillum; is a bilateral antennal lobe receptor neuron

Genes whose perturbation gives this phenotype (2):
- nub (nubbin): nub<2> PMID:17220884
- ham (hamlet): ham<1> (somatic clone) PMID:22197833
